# ZNF562 (zinc finger protein 562)

Organism: Homo sapiens
Source: ChEA3 tissue library, liver
Content: genes co-expressed with the factor in samples of this tissue

Co-expressed genes (300):
CCDC125, FRK, INTU, CYB5R5, ZSCAN30, ZC3H11D, NOPCHAP1, TMEM182, ATP9B, CCDC122, AL023806.1, SFT2D2, LCLAT1, ZNF37A, HELB, CLN5, MIPOL1, POU5F2, ADAMTSL3, HTN1, AGO3, ATXN3, RPAP2, SHPRH, UNC80,
FAM228B, KPNA5, FAM241A, APOL4, ORC4, ASTN2, STK33, CFAP69, LDHAL6CP, TBC1D8B, KIAA1328, ZNF519, FSIP2, ZNF37BP, SHISA9, OLA1P3, REV3L, GADL1, PHC3, MPV17L, GABPB2, ZNF471, ZNF264, NEDD4, TIGD1,
KMT2C, ODF2L, SULT1B1, SPDYE16, TMEM212, VPS13B, FGF13, HLA-DQA1, CCDC144BP, LINC02898, SLC35E3, ACOT11, DDHD1, MDM4, ADAM32, SMAD2, CFLAR, WDPCP, ZNF493, USP8, CYB5R4, TNRC6B, ZNF587B, MTRFR, RPS6KA5,
ARID2, SPATA31G1, RP11-307A17.2, TBC1D32, ZNF407, ZNF736, AC008072.1, BRWD1, KIR3DX1, RP11-402K9.1, N4BP2L2, ASB3, ABI2, CCDC30, ZBTB37, CCDC144A, ZNF445, OPHN1, AFG2A, ARID1B, GYG2P1, PARP15, VPS13C, RC3H1, TMEM45A,
SZT2, OMG, C4orf36, GSG1, ZNF506, POLR2J3, KYNU, VPS13D, HYKK, TMEM236, RP11-153M7.3, SLC9A4, RP11-124L9.2, RP11-188C12.2, TCEANC2, PSMD10P1, AC012513.4, NIBAN3, ZNF280D, EFHC1, ZNF621, XRCC2, KAT6A, XPNPEP3, PEAK1,
TAS2R30, CSPG4P12, GALR1, CATSPER2, DDX50P1, CYSLTR1, NPAP1, ASH1L, LRRTM2, SPEN, NOS1, SPEF2, EPPIN, RP11-169L17.3, ACBD7, RP5-1000K24.2, ZNF8, PCDHA4, KNOP1P2, HNRNPA1P54, CAPS2, PEX26, KCNV1, BMP2KL, RBM28,
RP11-455G16.1, DDX3P1, NIPBL, RASEF, XKR9, FRYL, TTC34, MCF2L2, RP11-9J18.1, SPG11, XRN1, BCL2, RP11-74M13.4, KIAA0825, SHC4, GRAMD4P3, RP11-216N14.7, ANKRD36, RP11-484L7.2, RP11-203I2.2, ZNF814, FTO, KMT2A, RP11-157K17.5, MDN1,
REXO1L1P, CFAP54, CTD-2554C21.2, MLANA, ERVW-1, MGAT4C, TET2, CHP2, HMGN1P36, ZBTB25, TAS2R18P, AC010240.2, PPP1R12B, ATP10B, GLB1L3, C2orf81, FAM221A, LRBA, NPIPB4, BLOC1S6, GSTO2, LRRC74B, USF3, NF1, TCTN1,
RICTOR, ATXN7, CLASP2, ZNF480, SETD2, ZNF670-ZNF695, TAF8, FBXL20, EYS, MMS22L, ZNF33A, MBD5, ZNF91, RP11-420A21.1, SMG1, RP11-44D5.1, ZNF26, CCDC169, ZNF850, ZNF708, MED13, RAPGEF6, BPTF, WDR31, KANSL1L,
FNIP1, RP11-288K12.1, NHLRC2, SMG1P4, ZNF829, GNRHR2, ADGB, MAB21L3, POU2F1, DYNAP, ALMS1, MORC4, LHFPL5, RP1-76C18.1, EPB41L4A, SLC14A2, HERC1, FAM227A, MAK, B4GALNT2, PATJ, BIRC6, ICE2, WTIP, RGMA,
HIVEP1, AKAP9, ZNF793, RP11-1023L17.1, CHRM5, RP11-274B21.1, UBN2, ZBTB8B, ATAD2B, RP11-631M6.3, PCF11, PPIP5K2, SPC25, RP11-10O17.1, INO80D, WDR7, TBCK, PDZD2, ZNF397, PCM1, AC079807.3, METTL8, ZNF891, RP11-82O19.2, RAD51D,
MTO1, LRCH3, MED13L, RP5-1063M23.3, LRRC57, PPP5D1P, KANSL1, RSKR, MAGI3, HNRNPA1P14, GK5, FCF1P5, FNTAP2, OR7D2, RP11-749H20.3, ZNF791, RP11-386I23.1, ZNF780B, LCOR, RP11-677N16.1, SYNE2, ST8SIA5, ZNF789, ZNF780A, NUFIP2
